# P03211

Organism: Homo sapiens
Source: Harmonizome dataset Virus MINT Protein-Viral Protein Interactions
Set type: viral protein
Association: protein-viral protein associations from curated protein interaction studies
Measurement: association by literature curation

viral protein derived from Epstein-Barr virus (strain B95-8) (Virus MINT)

Genes (14):
- C1QBP (complement C1q binding protein)
- CSNK2A1 (casein kinase 2 alpha 1)
- CSNK2A2 (casein kinase 2 alpha 2)
- EBNA1BP2 (EBNA1 binding protein 2)
- KPNA1 (karyopherin subunit alpha 1)
- KPNA2 (karyopherin subunit alpha 2)
- MDFI (MyoD family inhibitor)
- NAP1L1 (nucleosome assembly protein 1 like 1)
- ORC2 (origin recognition complex subunit 2)
- PICK1 (protein interacting with PRKCA 1)
- SRSF1 (serine and arginine rich splicing factor 1)
- TERF2 (telomeric repeat binding factor 2)
- TSG101 (tumor susceptibility 101)
- USP7 (ubiquitin specific peptidase 7)
